Organism: Mus musculus
Source: Rat Genome Database disease ontology annotations
Evidence codes: IAGP association of genotype and phenotype; ISO sequence orthology

Genes annotated directly (3):
- Ryr1 (ryanodine receptor 1, skeletal muscle): IAGP from MouseDO; ISO from CTD; ISO from ClinVar PMID:10051009; 5 more | susceptibility, ISO from OMIM
- Srpk3 (serine/arginine-rich protein specific kinase 3): ISO from ClinVar PMID:25741868
- Ttn (titin): ISO from ClinVar PMID:25741868

Disease: congenital myopathy 1B
A congenital myopathy that is characterized by multiple areas of reduced mitochondrial oxidative activity running along a limited extent of the longitudinal axis of the muscle fiber, so-called 'minicores' and that has material basis in homozygous or compound heterozygous mutation in the RYR1 gene on chromosome 19q13. Multiminocore disease is broadly classified into four groups: classic form, moderate form with hand involvement, antenatal form with arthrogryposis multiplex congenita, and ophthalmoplegic form.
Identifier: DOID:0080991
Synonyms: autosomal recessive congenital myopathy 1B; CMYO1B; CMYP1B; CONGENITAL MULTICORE MYOPATHY WITH EXTERNAL OPHTHALMOPLEGIA; minicore disease; minicore myopathy
Parent terms: is a congenital myopathy; is a congenital structural myopathy; is a ophthalmoplegia
